abnormal circulating adiponectin level
Mus musculus, Mouse Genome Informatics, Mammalian Phenotype annotations of single-gene genotypes

any anomaly in the blood concentration of a protein hormone that regulates glucose homeostasis and metabolism of lipids; it is normally produced by adipose tissue

Identifier: MP:0030967
Parent terms: is a abnormal adiponectin level
Child terms with annotated genes: decreased circulating adiponectin level (25); increased circulating adiponectin level (19)

Genes whose perturbation gives this phenotype (1):
- Klb (klotho beta): Klb<tm1.1Akha>/Klb<tm1.1Akha> PMID:23209629

Further genes annotated to more specific terms (42):
- Actb (actin, beta)
- Adipoq (adiponectin, C1Q and collagen domain containing)
- Adipor1 (adiponectin receptor 1)
- Adipor2 (adiponectin receptor 2)
- Akr1b7 (aldo-keto reductase family 1, member B7)
- Akt1 (Akt serine/threonine kinase 1)
- Alkbh7 (alkB homolog 7)
- Arv1 (ARV1 homolog, fatty acid homeostasis modulator)
- Atm (ataxia telangiectasia mutated)
- Bbs12 (Bardet-Biedl syndrome 12)
- Bcat2 (branched chain aminotransferase 2, mitochondrial)
- Brd2 (bromodomain containing 2)
- Bscl2 (BSCL2 lipid droplet biogenesis associated, seipin)
- Cav1 (caveolin 1, caveolae protein)
- Ccdc92 (coiled-coil domain containing 92)
- Cd36 (CD36 molecule)
- Cdh13 (cadherin 13)
- Ces1d (carboxylesterase 1D)
- Cideb (cell death-inducing DNA fragmentation factor, alpha subunit-like effector B)
- Crebbp (CREB binding protein)
- Dok1 (docking protein 1)
- Ghr (growth hormone receptor)
- Lcn2 (lipocalin 2)
- Lepr (leptin receptor)
- Lipe (lipase E, hormone sensitive type)
- Lmna (lamin A)
- Lnpep (leucyl/cystinyl aminopeptidase)
- Lrp6 (low density lipoprotein receptor-related protein 6)
- Mark2 (MAP/microtubule affinity regulating kinase 2)
- Mark3 (MAP/microtubule affinity regulating kinase 3)
- Mc4r (melanocortin 4 receptor)
- Nucks1 (nuclear casein kinase and cyclin-dependent kinase substrate 1)
- Pde3b (phosphodiesterase 3B, cGMP-inhibited)
- Plaat3 (phospholipase A and acyltransferase 3)
- Plscr3 (phospholipid scramblase 3)
- Pnpla7 (patatin-like phospholipase domain containing 7)
- Pparg (peroxisome proliferator activated receptor gamma)
- Prdx3 (peroxiredoxin 3)
- Prxl2a (peroxiredoxin like 2A)
- Ptpn11 (protein tyrosine phosphatase, non-receptor type 11)
- Sik2 (salt inducible kinase 2)
- Zeb1 (zinc finger E-box binding homeobox 1)
